# lysozyme activity

Organism: Bos taurus
Source: Gene Ontology annotations
Aspect: molecular function
Evidence codes: IBA biological aspect of ancestor; IEA electronic annotation

Catalysis of the hydrolysis of the beta-(1->4) linkages between N-acetylmuramic acid and N-acetyl-D-glucosamine residues in a peptidoglycan.

Genes annotated directly (1):
- LALBA (lactalbumin alpha): enables, IBA

Genes annotated directly: enables, IEA; IBA (12):
E1BG16, LOC281287, LOC781146, LOC781349, LYSB, LYZ, LYZ1, LYZ2, LYZ3, LYZL1, LYZL6, SPACA5

Genes annotated directly: enables, IEA (4):
LYZL4, SPACA3, LOC112446693, LYG2

Identifier: GO:0003796
Synonyms: 1,4-N-acetylmuramidase activity; mucopeptide glucohydrolase activity; mucopeptide N-acetylmuramoylhydrolase activity; muramidase activity; N,O-diacetylmuramidase activity
Parent terms: is a hydrolase activity, hydrolyzing O-glycosyl compounds; is a peptidoglycan muralytic activity
